positive regulation of glycogen metabolic process
Homo sapiens, Harmonizome dataset GO Biological Process Annotations 2015

Any process that activates or increases the frequency, rate or extent of the chemical reactions and pathways involving glycogen. (Gene Ontology, GO_0070875)

Link: http://amigo.geneontology.org/amigo/term/GO:0070875
Set type: biological process

Genes (17):
- IGF2 (insulin like growth factor 2)
- EPM2AIP1 (EPM2A interacting protein 1)
- INS (insulin)
- IRS2 (insulin receptor substrate 2)
- DYRK2 (dual specificity tyrosine phosphorylation regulated kinase 2)
- ADRA1B (adrenoceptor alpha 1B)
- IRS1 (insulin receptor substrate 1)
- AKT2 (AKT serine/threonine kinase 2)
- PHKG2 (phosphorylase kinase catalytic subunit gamma 2)
- IGF1 (insulin like growth factor 1)
- SORBS1 (sorbin and SH3 domain containing 1)
- PTH (parathyroid hormone)
- C1QTNF2 (C1q and TNF related 2)
- AKT1 (AKT serine/threonine kinase 1)
- PPP1R3G (protein phosphatase 1 regulatory subunit 3G)
- INSR (insulin receptor)
- GCK (glucokinase)
